Organism: Homo sapiens
Source: Harmonizome dataset HMDB Metabolites of Enzymes
Set type: metabolite
Association: protein-metabolite associations by manual literature curation
Measurement: association by literature curation

Genes (18):
- SPTLC2 (serine palmitoyltransferase long chain base subunit 2)
- SDSL (serine dehydratase like)
- SLC1A4 (solute carrier family 1 member 4)
- SDS (serine dehydratase)
- SHMT2 (serine hydroxymethyltransferase 2)
- SERINC1 (serine incorporator 1)
- CBS (cystathionine beta-synthase)
- SARS2 (seryl-tRNA synthetase 2, mitochondrial)
- SPTLC1 (serine palmitoyltransferase long chain base subunit 1)
- SPTLC3 (serine palmitoyltransferase long chain base subunit 3)
- SLC16A10 (solute carrier family 16 member 10)
- AGXT (alanine--glyoxylate aminotransferase)
- SHMT1 (serine hydroxymethyltransferase 1)
- SARS1 (seryl-tRNA synthetase 1)
- PTDSS1 (phosphatidylserine synthase 1)
- SRR (serine racemase)
- PSPH (phosphoserine phosphatase)
- PTDSS2 (phosphatidylserine synthase 2)

Gene list: L-Serine
The L-enantiomer of serine. (Chemical Entities of Biological Interest Ontology, CHEBI_17115)
Link: http://www.hmdb.ca/metabolites/HMDB00187
